immune system
Danio rerio, ZFIN single-gene phenotypes, by affected structure or process

System that provides protection against foreign and abnormal cells and removes cellular debris.

Identifier: ZFA:0001159
Parent terms: is a anatomical system
Child terms with annotated genes: spleen (21); kidney (175); thymus primordium (15); thymus (126); macrophage (184); mucus secreting cell (14); leukocyte (336)
Aspect: zebrafish anatomy
Further genes annotated only to more specific terms: 587

Genes whose perturbation gives this phenotype (2):
- unm_t31050: (decreased amount) unm_t31050<t31050> (TU) ZDB-PUB-060606-1
- unm_t30984: (decreased amount) unm_t30984<t30984> (TU) ZDB-PUB-060606-1
